Organism: Homo sapiens
Source: Enrichr library PFOCR Pathways 2023
Set type: genes read from a pathway figure of a published paper
Resource: https://pfocr.wikipathways.org/

Genes (16):
GRB2, SMURF2, NET1, TBR1, TRAF6, SMAD3, CDC25A, SMAD4, ENG, SMAD2, SMAD7, GSK3B, LEF1, CDK2, TGFB1, ATF2

Set: PMC4915479 F4
Study: PMC4915479
